ELK1 (ETS transcription factor ELK1)
Homo sapiens, DoRothEA

Confidence scale: A (highest, curated) to E (lowest, predicted from motifs or co-expression)

Confidence A, positive mode of regulation (31):
- PRKCA (protein kinase C alpha)
- MDM4 (MDM4 regulator of p53)
- FOSL1 (FOS like 1, AP-1 transcription factor subunit)
- IER2 (immediate early response 2)
- NR4A1 (nuclear receptor subfamily 4 group A member 1)
- MMP13 (matrix metallopeptidase 13)
- MCL1 (MCL1 apoptosis regulator, BCL2 family member)
- FUT4 (fucosyltransferase 4)
- PSEN1 (presenilin 1)
- SLU7 (spliceosome associated SLU7)
- TNF (tumor necrosis factor)
- SOD1 (superoxide dismutase 1)
- TAGLN (transgelin)
- PDGFB (platelet derived growth factor subunit B)
- ERBB2 (erb-b2 receptor tyrosine kinase 2)
- LY96 (lymphocyte antigen 96)
- JUNB (JunB proto-oncogene, AP-1 transcription factor subunit)
- TBP (TATA-box binding protein)
- DDIT4 (DNA damage inducible transcript 4)
- ACTA2 (actin alpha 2, smooth muscle)
- NR1H2 (nuclear receptor subfamily 1 group H member 2)
- FOS (Fos proto-oncogene, AP-1 transcription factor subunit)
- CITED2 (Cbp/p300 interacting transactivator with ED-rich tail 2)
- SRF (serum response factor)
- MYLK (myosin light chain kinase)
- CDKN1B (cyclin dependent kinase inhibitor 1B)
- PTPRZ1 (protein tyrosine phosphatase receptor type Z1)
- F2 (coagulation factor II, thrombin)
- TLR9 (toll like receptor 9)
- EGR1 (early growth response 1)
- VIL1 (villin 1)
